# abnormal interferon level

Organism: Mus musculus
Source: Mouse Genome Informatics, Mammalian Phenotype annotations of single-gene genotypes

deviation from the normal levels of proteins secreted by vertebrate cells in response to a wide variety of inducers; they confer resistance against many different viruses, inhibit proliferation of normal and malignant cells, impede multiplication of intracellular parasites, enhance macrophage and granulocyte phagocytosis, augment natural killer cell activity, and show several other immunomodulatory functions

Genes whose perturbation gives this phenotype (29):
- Akr1b8 (aldo-keto reductase family 1, member B8): Akr1b8<tm1Dgen>/Akr1b8<tm1Dgen> PMID:25538260
- Cxcl10 (C-X-C motif chemokine ligand 10): Cxcl10<tm1Adl>/Cxcl10<tm1Adl> PMID:11907072
- Cxcr3 (C-X-C motif chemokine receptor 3): Cxcr3<tm1Wwh>/Cxcr3<tm1Wwh> PMID:15254596; Cxcr3<tm1Wwh>/Y PMID:15254596
- Dgkz (diacylglycerol kinase zeta): Dgkz<tm1Gak>/Dgkz<tm1Gak> PMID:12883552
- Elf4 (E74 like ETS transcription factor 4): Elf4<em1Hdu>/Elf4<em1Hdu> PMID:35266071
- Icos (inducible T cell co-stimulator): Icos<tm1Flv>/Icos<tm1Flv> PMID:11343121
- Icosl (icos ligand): Icosl<tm1Cdon>/Icosl<tm1Cdon> PMID:14615582
- Ifih1 (interferon induced with helicase C domain 1): Ifih1<tm1Aki>/Ifih1<tm1Aki> PMID:16625202
- Ifit1 (interferon-induced protein with tetratricopeptide repeats 1): Ifit1<tm1(KOMP)Vlcg>/Ifit1<tm1(KOMP)Vlcg> PMID:24198415
- Il10 (interleukin 10): Il10<tm1Cgn>/Il10<tm1Cgn> PMID:16476050
- Il18 (interleukin 18): Il18<tm1Liew>/Il18<tm1Liew> PMID:10453027
- Il25 (interleukin 25): Il25<tm1Dart>/Il25<tm1Dart> PMID:16606667
- Il6 (interleukin 6): Il6<tm1Mur>/Il6<tm1Mur> PMID:9169772
- Irf7 (interferon regulatory factor 7): Irf7<tm1Ttg>/Irf7<tm1Ttg> PMID:15800576
- Kit (Kit proto-oncogene receptor tyrosine kinase): Kit<W>/Kit<W-v> PMID:16709868
- Lilrb4a (leukocyte immunoglobulin-like receptor, subfamily B, member 4A): Lilrb4a<tm1Eol>/Lilrb4a<tm1Eol> PMID:17761953
- Mir21a (microRNA 21a): Mir21a<tm1.1Mer>/Mir21a<tm1.1Mer> PMID:21849676
- Myd88 (myeloid differentiation primary response gene 88): Myd88<tm1Aki>/Myd88<tm1Aki> PMID:16625202
- Nod2 (nucleotide-binding oligomerization domain containing 2): Nod2<tm1Jhgt>/Nod2<tm1Jhgt> PMID:17565376
- Relb (Relb proto-oncogene, NFKB subunit): Relb<tm1Brv>/Relb<tm1Brv> PMID:9164938
- Rigi (RNA sensor RIG-I): Rigi<tm1Aki>/Rigi<tm1Aki> PMID:16625202
- Runx3 (runt related transcription factor 3): Runx3<tm1Yg>/Runx3<tm1Yg> PMID:15514019
- Sftpa1 (surfactant associated protein A1): Sftpa1<tm1Haw>/Sftpa1<tm1Haw> PMID:11867335
- Tlr3 (toll-like receptor 3): Tlr3<tm1Flv>/Tlr3<tm1Flv> PMID:16936008
- Tnfrsf10b (tumor necrosis factor receptor superfamily, member 10b): Tnfrsf10b<tm1Wnt>/Tnfrsf10b<tm1Wnt> PMID:15589175
- Trem2 (triggering receptor expressed on myeloid cells 2): Trem2<tm1Cln>/Trem2<tm1Cln> PMID:16951310
- Trpm2 (transient receptor potential cation channel, subfamily M, member 2): Trpm2<tm1Yamo>/Trpm2<tm1Yamo> PMID:18542050
- Usp21 (ubiquitin specific peptidase 21): Usp21<tm1.1Jhy>/Usp21<tm1.1Jhy> PMID:24493797
- Zdhhc2 (zinc finger, DHHC domain containing 2): Zdhhc2<em1Eko>/Zdhhc2<em1Eko> PMID:33488612

Further genes annotated to more specific terms (125):
Xaf1, Cgas, Gt(ROSA)26Sor, 1700016L21Rik, Muc5ac, Zcchc3, Il27ra, Mavs, Tnk2, Peli1, Zc3h7ait, Ifi204, Cd44, Irf3, Flt3, Nkg7, Ticam1, Atf2, Pip4k2c, Pld4, Gimap5, Ptpn6, Ifngr1, Zg16, Cav1,
Lgals3bp, Pacsin1, Marchf2, Cd19, Wwp2, Rsad2, Il4ra, Zc3h12c, If1, Ifnb1, Zdhhc1, Otud1, Parp9, Igtp, Tcra-J, Il10ra, Trim13, Ccdc50, Usp18, Gpr183, Usp49, Snrnp40, Sting1, Il12a, Il2,
Dusp22, Ace2, Cxcl16, Il12b, Ube2s, fpw, Usp20, Mmp9, Marchf5, Socs1, Rasal3, Hcfc2, Pcsk1, Pik3cd, Adar, Stx11, Oasl1, Stat4, Trp53, Stat1, Rnf122, Map3k14, Irgm1, Klra8, Ccr1,
Trim35, Ramp1, Ifng, Socs2, Sirt3, Lrrc8e, Bpi, Ifnl3, Irf9, Trim38, Pilrb1, Foxp3, Rnf115, Lyn, Samsn1, Dusp1, Lsm3, Il18bp, Prf1, Tmem268, Trim41, Rab27a, Siglech, Cd28, Mst1r,
Il12rb1, Tlr7, Lrrc55os, Tmem106a, Ccl2, Irf1, Dhx58, Ddx46, Klra17, Nfil3, Gnai2, Zranb1, Irak4, Rhbdd3, Unc93b1, Riox2, Ddx60, Trim65, Vav1, Tnf, Trim29, Copg1, Lta, Mta2, Hectd3

Identifier: MP:0008750
Parent terms: is a abnormal cytokine level
Child terms with annotated genes: abnormal circulating interferon level (131); increased interferon level (3); decreased interferon level (2); abnormal interferon-gamma level (82)
